Organism: Homo sapiens
Source: DisGeNET, all sources
Class: Disease or Syndrome

Score 0.3 or more (8):
- MTHFR (methylenetetrahydrofolate reductase)
- KLF1 (KLF transcription factor 1)
- ALAD (aminolevulinate dehydratase)
- FAS (Fas cell surface death receptor)
- MTR (5-methyltetrahydrofolate-homocysteine methyltransferase)
- SLC4A1 (solute carrier family 4 member 1 (Diego blood group))
- XK (X-linked Kx blood group antigen, Kell and VPS13A binding protein)
- GAR1 (GAR1 ribonucleoprotein)

Score 0.1 to 0.3 (2):
SERPINE1 HBB

Score below 0.1, mostly text-mined (245):
GATA1, ABL1, JAK2, BCR, HBG2, TP53, QRSL1, CD34, GATA2, KMT2A, ABCB1, BCL2, CALR, RUNX1, CSF2, CSF3, DNMT3A, FUT1, HFE, PIGA, CXCR4, TBC1D9, ACR, AHR, AR,
CDKN2B, COX8A, CSF1, EGFR, EGR1, EIF4E, EPO, ETV6, GSR, GSTM1, HBG1, HLA-E, IDH2, IFNG, IL18, MPO, MUC1, NRAS, RPS19, CXCL12, SOAT1, TFRC, VEGFA, GFI1B, TET2,
SAMD9, HAMP, MCFD2, ASXL1, SAMD9L, AKT1, ALB, ALK, ALPP, AMFR, BIN1, ARR3, ATHS, TSPO, CASR, CBFB, SERPINA6, CD247, CD6, CD38, CKB, CREBBP, SLC25A10, CTLA4, CTNNB1,
CXADR, CYBB, CYP2J2, DPP4, EP300, ETFA, F2, F9, FABP1, FANCA, FANCC, FCGR1A, FCGR1BP, FGFR1, FLT3, G6PD, GATA3, GFI1, GRB2, GSTT1, HBA1, HBA2, CFH, HLA-DPB1, HLA-DRB1,
HMOX1, HNRNPK, HOXD13, HPRT1, HRAS, HSPA4, HSPA9, IARS1, ICAM1, ICAM4, IDH1, IFNA1, IFNA13, IGF1R, CCN1, IL1B, IL2, IL3, IL3RA, IL6, IL9, IRF1, IRF4, ITGAM, JAK3,
KIT, KRAS, KRT19, LMAN1, LRP1, EPCAM, MBL2, MCL1, MDK, MSH2, MTTP, MYB, NFKBIA, YBX1, PBX1, PCNA, PDGFRA, PGF, PIK3CD, PKLR, PLG, PMCH, PRKAR1A, PRL, HTRA1,
PSMA5, PSMA7, RAC2, RANBP2, OPN1LW, S100A10, CCL3, CCL4, SLPI, SPG7, TRIM21, SSB, STAT4, TAC1, ADAM17, TAL1, TRBV20OR9-2, TEK, TERC, TERF2, TGFB1, THPO, ICAM5, TNF, TPMT,
TSPY1, U2AF1, UBE2L3, SCGB1A1, VWF, WRN, WT1, ZAP70, DDX39B, HRX, TRADD, FADD, IL18R1, FUBP1, ENDOU, MBD2, TBPL1, RIN1, ZEB2, AP5Z1, NR1I3, HDAC6, SH2B3, EBI3, TRIM13,
DDX39A, STUB1, TNIP1, IKZF1, HAX1, MERTK, FST, ATG7, CCL27, ADAMTS13, SLC7A9, ATF5, KDM6B, SMUG1, ATRNL1, PTPN22, PDLIM3, FOXP3, SBDS, CLEC1B, AHSP, RTEL1, TLR9, AHI1, NAT10,
PAG1, POGLUT1, PCBP4, GOLPH3, BCL11B, DERL1, FCRL2, ASRGL1, KDM2B, NLRP3, CARD16, EXOSC6, ZFAND2B, ADAMTS18, CEP170B, FCRL6, CXADRP1, TSPY3, TSPY10, LOC102724594

Disease: Hematological Disease
UMLS: C0018939
